GO term: metalloendopeptidase activity
Species: Xenopus laevis
Database: Gene Ontology annotations
Description: Catalysis of the hydrolysis of internal, alpha-peptide bonds in a polypeptide chain by a mechanism in which water acts as a nucleophile, one or two metal ions hold the water molecule in place, and charged amino acid side chains are ligands for the metal ions.
Identifier: GO:0004222
Parent terms: is a endopeptidase activity; is a metallopeptidase activity
Aspect: molecular function
Evidence codes: IDA direct assay; IEA electronic annotation; ISS sequence or structural similarity

Genes annotated directly (3):
- mmp13l.L (matrix metallopeptidase 13 (collagenase 3) like L homeolog): enables, IEA; ISS
- pitrm1.L (pitrilysin metallopeptidase 1 L homeolog): enables, ISS
- sprtn.S (SprT-like N-terminal domain S homeolog): enables, IDA (has input hmces.L; part of protein-DNA covalent cross-linking repair) PMID:35534579; IDA (has input hmces.L; part of protein-DNA covalent cross-linking repair) PMID:36608669; IEA

Genes annotated directly: enables, IEA (119):
- spg7.L (spastic paraplegia 7 (pure and complicated autosomal recessive) L homeolog)
- adam9.S (ADAM metallopeptidase domain 9 S homeolog)
- astl3c.L (astacin-like metallo-endopeptidase 3c L homeolog)
- trabd2b.L (Trab domain containing 2B L homeolog)
- mmel1.L (membrane metallo-endopeptidase-like 1 L homeolog)
- adam19.S (ADAM metallopeptidase domain 19 S homeolog)
- mep1b.S (meprin A subunit beta S homeolog)
- adam17.S (ADAM metallopeptidase domain 17 S homeolog)
- mep1a.L (meprin A subunit alpha L homeolog)
- afg3l1.S (AFG3-like AAA ATPase 1 S homeolog)
- zmpste24.L (zinc metallopeptidase STE24 L homeolog)
- adam11.S (ADAM metallopeptidase domain 11 S homeolog)
- adamts6.S (ADAM metallopeptidase with thrombospondin type 1 motif 6 S homeolog)
- mmp17.L (matrix metallopeptidase 17 L homeolog)
- pmpcb.S (peptidase (mitochondrial processing) beta S homeolog)
- adamts5.L (ADAM metallopeptidase with thrombospondin type 1 motif 5 L homeolog)
- mmp9.2.L (matrix metallopeptidase 9 gene 2 L homeolog)
- oma1.S (OMA1 zinc metallopeptidase S homeolog)
- mmp2.S (matrix metallopeptidase 2 S homeolog)
- ide.L (insulin degrading enzyme L homeolog)
- adamts14.L (ADAM metallopeptidase with thrombospondin type 1 motif 14 L homeolog)
- adamts17.S (ADAM metallopeptidase with thrombospondin type 1 motif 17 S homeolog)
- yme1l1.L (YME1 like 1 ATPase L homeolog)
- mmp15.S (matrix metallopeptidase 15 S homeolog)
- mmp23b.L (matrix metallopeptidase 23B L homeolog)
- phex.L (phosphate regulating endopeptidase X-linked L homeolog)
- XB5949052.L (high choriolytic enzyme 2 L homeolog)
- adamts1.S (ADAM metallopeptidase with thrombospondin type 1 motif 1 S homeolog)
- mmp23b.S (matrix metallopeptidase 23B S homeolog)
- ide.S (insulin degrading enzyme S homeolog)
- rce1.S (Ras converting CAAX endopeptidase 1 S homeolog)
- adamts18.L (ADAM metallopeptidase with thrombospondin type 1 motif 18 L homeolog)
- mmp17.S (matrix metallopeptidase 17 S homeolog)
- astl.L (astacin-like metallo-endopeptidase (M12 family) L homeolog)
- mmp16.L (matrix metallopeptidase 16 L homeolog)
- astl2b.L (astacin-like metallo-endopeptidase 2b L homeolog)
- adam22.L (ADAM metallopeptidase domain 22 L homeolog)
- phex.S (phosphate regulating endopeptidase X-linked S homeolog)
- adam13.L (ADAM metallopeptidase domain 13 L homeolog)
- astl2d.L (astacin-like metallo-endopeptidase 2d gene 1 L homeolog)
- ece1.L (endothelin converting enzyme 1 L homeolog)
- bmp1.L (bone morphogenetic protein 1 L homeolog)
- mmel1.S (membrane metallo-endopeptidase-like 1 S homeolog)
- mmp9.2.S (matrix metallopeptidase 9 gene 2 S homeolog)
- mmp1.L (matrix metallopeptidase 1 L homeolog)
- nrdc.L (nardilysin convertase L homeolog)
- mmp16.S (matrix metallopeptidase 16 S homeolog)
- mmp19.L (matrix metallopeptidase 19 L homeolog)
- pmpca.L (peptidase (mitochondrial processing) alpha L homeolog)
- adam9.L (ADAM metallopeptidase domain 9 L homeolog)
- adam28.L (ADAM metallopeptidase domain 28, gene 1 L homeolog)
- adamts7.L (ADAM metallopeptidase with thrombospondin type 1 motif 7 L homeolog)
- adamts12.L (ADAM metallopeptidase with thrombospondin type 1 motif 12 L homeolog)
- nrdc.S (nardilysin convertase S homeolog)
- mmp8.S (matrix metallopeptidase 8 S homeolog)
- ece2.S (endothelin converting enzyme 2 S homeolog)
- mmp13.S (matrix metallopeptidase 13 S homeolog)
- mmp28.S (matrix metallopeptidase 28 S homeolog)
- mbtps2.L (membrane bound transcription factor peptidase, site 2 L homeolog)
- adamts8.L (ADAM metallopeptidase with thrombospondin type 1 motif 8 L homeolog)
- ece2.L (endothelin converting enzyme 2 L homeolog)
- astl2e.2.L (astacin-like metallo-endopeptidase 2 gene e2 L homeolog)
- adamts10.L (ADAM metallopeptidase with thrombospondin type 1 motif 10 L homeolog)
- adamts14.S (ADAM metallopeptidase with thrombospondin type 1 motif 14 S homeolog)
- mmp8.L (matrix metallopeptidase 8 L homeolog)
- mmp14.L (matrix metallopeptidase 14 L homeolog)
- tll1.S (tolloid like 1 S homeolog)
- pmpca.S (peptidase (mitochondrial processing) alpha S homeolog)
- mmp11.S (matrix metallopeptidase 11 S homeolog)
- pmpcb.L (peptidase (mitochondrial processing) beta L homeolog)
- tll2l.L (tolloid like 2 like L homeolog)
- adamts4.L (ADAM metallopeptidase with thrombospondin type 1 motif 4 L homeolog)
- adamts15.L (ADAM metallopeptidase with thrombospondin type 1 motif 15 L homeolog)
- adam9.2.L (ADAM metallopeptidase domain 9 gene 2 L homeolog)
- adamts3.S (ADAM metallopeptidase with thrombospondin type 1 motif 3 S homeolog)
- trabd2b.S (Trab domain containing 2B S homeolog)
- mmp11.L (matrix metallopeptidase 11 L homeolog)
- thop1.L (thimet oligopeptidase 1 L homeolog)
- adam17.L (ADAM metallopeptidase domain 17 L homeolog)
- adamts1.L (ADAM metallopeptidase with thrombospondin type 1 motif 1 L homeolog)
- astl2g.L (astacin-like metallo-endopeptidase 2g L homeolog)
- adamts2.S (ADAM metallopeptidase with thrombospondin type 1 motif 2 S homeolog)
- adam28.1l.L (ADAM metallopeptidase domain 28, gene 1 like L homeolog)
- mipep.S (mitochondrial intermediate peptidase S homeolog)
- mmp21.L (matrix metallopeptidase 21 L homeolog)
- mmp15.L (matrix metallopeptidase 15 L homeolog)
- adam12.L (ADAM metallopeptidase domain 12 L homeolog)
- tll2.L (tolloid like 2 L homeolog)
- mmp3.L (matrix metallopeptidase 3 L homeolog)
- astl2d.3.L (astacin-like metallo-endopeptidase 2d gene 3 L homeolog)
- adam10.L (ADAM metallopeptidase domain 10 L homeolog)
- tll1.L (tolloid like 1 L homeolog)
- adamts5.S (ADAM metallopeptidase with thrombospondin type 1 motif 5 S homeolog)
- XB990656.L (provisional ortholog of ADAM metallopeptidase domain 9 L homeolog)
- atp23.L (ATP23 metallopeptidase and ATP synthase assembly factor homolog L homeolog)
- adam28.S (ADAM metallopeptidase domain 28, gene 1 S homeolog)
- adamts16.L (ADAM metallopeptidase with thrombospondin type 1 motif 16 L homeolog)
- mmp13l.S (matrix metallopeptidase 13 (collagenase 3) like S homeolog)
- yme1l1.S (YME1 like 1 ATPase S homeolog)
- adamts19.L (ADAM metallopeptidase with thrombospondin type 1 motif 19 L homeolog)
- bmp1.S (bone morphogenetic protein 1 S homeolog)
- mmp1.S (matrix metallopeptidase 1 S homeolog)
- adam10.S (ADAM metallopeptidase domain 10 S homeolog)
- thop1.S (thimet oligopeptidase 1 S homeolog)
- ecel1.L (endothelin converting enzyme-like 1 L homeolog)
- nln.L (neurolysin (metallopeptidase M3 family) L homeolog)
- adam12.S (ADAM metallopeptidase domain 12 S homeolog)
- adam11.L (ADAM metallopeptidase domain 11 L homeolog)
- adam21.L (ADAM metallopeptidase domain 21 L homeolog)
- ybey.L (ybeY metalloendoribonuclease L homeolog)
- astl3a.L (astacin-like metallo-endopeptidase 3a gene 1 L homeolog)
- adamts15.S (ADAM metallopeptidase with thrombospondin type 1 motif 15 S homeolog)
- mmp7.L (matrix metallopeptidase 7 L homeolog)
- adamts4.S (ADAM metallopeptidase with thrombospondin type 1 motif 4 S homeolog)
- mmp20.L (matrix metallopeptidase 20 L homeolog)
- mmp9.S (matrix metallopeptidase 9 gene 1 S homeolog)
- mipep.L (mitochondrial intermediate peptidase L homeolog)
- mmp28.L (matrix metallopeptidase 28 L homeolog)
- afg3l2.L (AFG3-like AAA ATPase 2 L homeolog)
